microRNA set: regulation of fibrinolysis
Species: Homo sapiens
Database: miEAA, miRPathDB GO Biological process mature

microRNAs (1):
hsa-miR-224-5p
